# radial glia guided migration of Purkinje cell

Organism: Homo sapiens
Source: Gene Ontology annotations
Aspect: biological process
Evidence codes: IEA electronic annotation; ISS sequence or structural similarity

The migration of postmitotic a Purkinje cell along radial glial cells from the ventricular zone to the Purkinje cell layer.

Genes annotated directly (1):
- CTNNA2 (catenin alpha 2): involved in, ISS; IEA

Identifier: GO:0021942
Parent terms: is a hindbrain radial glia guided cell migration
